# INSR (insulin receptor) (part 1 of 2)

Organism: Homo sapiens
Source: TFLink, small- and large-scale evidence

Targets (4056):
NHSL1, EHBP1, TAB2, POC1B-GALNT4, PPP1R37, NASP, FUCA2, FOXJ3, DBR1, LIN7C, ZNF829, SLBP, GNPNAT1, ACACA, CYREN, POLE3, NOTUM, MOB1A, TMEM160, C17orf75, SFR1, RPL37, GLS, ZNF599, VPS36,
SLC35F5, PA2G4, ZNF175, OAT, ZNF169, H1-4, ADPRM, COMMD2, FOXK2, BOD1, BRIX1, PRPF31, MIIP, ZNF606, NCBP1, ARMH4, BNIP3, YJU2, PCBD1, CALM1, ZNF408, APLP2, APOA2, MMP15, HS3ST5,
ARAP1, AQR, THAP5, ZMPSTE24, MCM3AP, NELFE, WASHC3, ABRAXAS2, JMJD4, CTNNBL1, MEPCE, FAM219B, GK5, PPHLN1, NOP14, SIRT5, EIF4A1, NDUFA7, ORMDL3, TACO1, VAMP1, BRI3, DDIT4, KNOP1, SUMF2,
RPS23, SKP2, ZNF782, ZIM2, SGMS1, SOX18, UTP3, RNF149, DNPH1, HM13, DCXR, EXOSC4, C11orf68, NOVA1, ABLIM1, MIDN, BFSP1, TUBG1, PANK3, ZNF232, SMARCE1, ZKSCAN8, SLC35B1, KHDC4, ZNF304,
SELENOT, SOCS1, ZNF561, PLIN2, PI4K2B, NCKIPSD, ZSWIM9, FAM117A, SCAMP4, GTF2IRD1, L3MBTL2, PSENEN, RPL18A, FBXO46, NDOR1, BCAP29, DCAF6, PIGW, RNF115, CHAMP1, LCMT2, NCEH1, ABLIM2, CIAO3, CHFR,
CDK13, IGSF9, HNRNPLL, OBSL1, SERPINF1, RAB11FIP4, BOD1L1, SNAPIN, ABHD17B, ANKRD65, SPDYC, NUP43, IFT70A, ID2, KANSL1, DCLRE1A, ZNF329, CFAP61, DDX50, BRMS1L, TLN2, DSP, TAF11, PRRG2, POLR2H,
TBC1D8, PPCDC, HSP90AB1, PRDM15, SNX29, MRPS18C, GDNF, ZNF423, BUB3, CEP97, ASH1L, ASIC1, ZNF548, SMARCD2, ZW10, RPL38, RPN1, EXOC4, PSMD3, COMMD7, DNAAF19, KANSL3, NUP107, PDIA4, TMEM242,
CRACD, HERC3, EIF4G3, SEC61A1, DR1, DRG2, SUGP1, HSPD1, GUSB, STRN, CTR9, CCDC126, ZNF276, PSMG1, TIMM44, TBC1D22B, B4GAT1, NDUFB2, PDAP1, ZNF473, NELFA, MAF1, UBE2Q2, NSL1, SLC25A10,
LARS2, RPP21, MAP3K14, TATDN1, CASP9, SENP5, EIF2D, ACO2, DNAJA1, TPM1, REPS1, PRPF6, KLF11, MTMR10, SAMD12, EEF2, TADA3, SMG7, CORO7, GID8, DIPK2A, KLHL21, TM2D3, DNAJC25, FTL,
PALB2, GREB1L, TMED5, CCNJ, B4GALT6, MFF, SLC9A1, CCPG1, UBAP2, TMC6, PWWP2A, ZNF223, TSC2, DNM2, INPP5B, RPS15A, SUMF1, TRMT1, TMA7, CIB2, SLC9B2, ZYX, TPRKB, MAF, SRA1,
PHACTR2, KBTBD7, GCA, NDUFAF3, SETMAR, ERMARD, LUC7L3, ELOVL7, SEC11C, SMC5, ETS2, TMEM115, SKP1, ZNF133, RPS15, ZNF585B, FBXO15, PSMD2, RPAP2, CLDND1, LRRC41, NOP16, STAT1, DNAJC27, AGK,
H2AC20, DPP4, VCPIP1, CUX1, ATP6V1G2-DDX39B, TXNDC15, MRPL14, CNTD1, TOP1, TRIM16, USP13, CHDH, POFUT1, EIF2AK1, CCDC117, BRPF1, FTO, DNAJC2, TMEM87B, MAOB, ZNF184, NCOA5, ZNF2, UBE3D, JRK,
PRDM2, TIMM21, VPS16, KIF27, HSPA1L, NAA38, CCDC174, TNKS2, GEMIN6, YME1L1, CELF1, PAF1, TPGS1, APC, MCM8, SLC52A2, CLASP1, SPATS2, TUFM, KRI1, WDR36, SSU72, C7orf25, NTHL1, CANT1,
FAM43A, ZNF646, KLF5, FNTB, PRPF4, ORMDL1, CLHC1, CPNE1, JARID2, COPB1, F2, GSK3A, TEFM, CREB1, KAT7, IBA57, ABCB8, ZNF354C, BMP4, FOS, CIAO2A, GTF2H4, DMAP1, SPIDR, KMT2C,
SCLY, YKT6, FEM1B, MRPL32, APIP, LRRC37A3, WDR24, SEC24B, STC2, DGKD, UQCRH, METTL17, R3HCC1L, PET117, POLH, MON2, ACOT13, MTF2, VRK3, WDR1, LSM14A, TMEM186, CNPY4, PLSCR4, ASPHD1,
PARP16, C9orf78, TXNIP, NUDT12, EXOSC8, M6PR, INTS5, MRPL30, TMTC3, AP1S3, AAAS, AGA, MAPK14, NR2C2, TMEM184C, ABCC11, PCYOX1, H1-10, MFN2, TMBIM1, IDNK, DENND4C, ZNF25, POLR2D, ERV3-1,
CEP78, GOLGA3, BCAR3, CADM1, DMAC2L, ARL6IP1, PRPF18, LMBRD2, ZNF286A, LARP4B, ZNF846, SEC24C, C6orf62, OTX1, FSAF1, CCDC28A-AS1, SF3B3, SYPL1, PTPN18, COXFA4L3, CWC15, MRPL10, SAP30BP, ZNF33A, RPL7A,
PDE6D, CEMIP2, VPS26C, ZDHHC4, COTL1, SLC30A6, SCYL3, RETSAT, RIMOC1, RPL30, SAMD4B, TZMP1, MTREX, PPP1R3D, SLC7A5, KSR2, CCDC51, NAGK, PRR13, TAF6, USP45, PKN2, BRF1, MARCHF6, TBR1,
KDM4A, PNKD, ZNF18, CAMTA1, HTRA2, ZNF736, BTBD3, ESPN, TMCO1, MEMO1, RBM15B, GTF2I, RAB3C, CTU1, SELENOO, BTRC, SPTLC1, DNAJC11, PPP1CB, FKBP5, TM9SF4, BRCA2, ZNF251, TOMM6, ZNF772,
KLHL28, C2orf69, TM9SF3, P2RX4, ESPL1, IPO7, PDCD11, MRPL18, YBEY, SMG9, GIN1, CEP120, TMEM177, BBS10, EIF4A3, SELENOW, PHF12, KANSL2, DNAJC19, TTC17, RPS6KB2, TMBIM4, DIAPH3, HIGD1A, DNAI7,
CCDC150, SLC39A4, GSTA4, MTG2, DDA1, MTHFD2L, CRTAP, ISG15, ZNF721, PPP2R3C, MRPS35, ADARB1, FTH1, FILIP1L, ZNF598, EZR, GNAS, KLHL2, MTHFS, CAPZB, CASD1, YARS2, TAF1A, LAMTOR2, FDXR,
EFHD1, C9orf85, FAM76B, TMEM263, CNIH4, LRGUK, SMIM30, PEAK1, FBXO2, CMSS1, ZNF425, SPON2, POMT2, RAP1GAP, SHROOM3, VMP1, NREP, SGO2, KCNK6, RPS27L, TNPO1, PIK3CB, OTUD4, HACD2, HNRNPH3,
ALDOA, XPA, TNFAIP3, PPIP5K2, ZNF84, APRT, ZBTB42, FEN1, FBLN7, STX16-NPEPL1, ANKRD13C, RBM48, SMG5, IPO9, FIGN, NR2C1, ZCWPW1, OAZ3, BAG5, ACADVL, ZNF221, LRCH3, HYCC1, YIPF3, SGK1,
HSPA1B, KCTD20, KIAA0586, CWF19L1, SAYSD1, GAD1, PXT1, HIF1AN, HMGB1, KBTBD8, STK11IP, CSNK1D, SF3B6, SIRT4, LIG3, RPLP1, PTBP1, ING5, DHX38, RANBP10, CYP2W1, ARL15, TRMT1L, CTDP1, SNF8,
AK6, DLL4, DLX1, DDX23, C10orf143, PPP1R10, SYF2, NAA20, RSL1D1, TBP, NSUN6, BCL11A, NOSIP, NPRL2, TARS2, RCC1, KATNAL1, LMNB2, PTOV1, RPP40, RBM6, ZNF527, GTPBP10, CCNDBP1, CAMK2N1,
PLCD1, TNFRSF10D, JUNB, TMA16, ZNF354A, MISO1, BSG, ADPGK, NFAT5, ZNF624, CCDC88A, NHLRC2, JOSD2, SESN2, SUV39H2, ABHD14B, USP42, GMPR2, ZNF592, PRKACA, FSTL3, RPAIN, CAMKMT, NQO2, SRSF11,
BHLHE40, COX10, KLRG1, MDH1B, CREB3, MAPK8IP3, STK25, BRD2, MED15, C19orf12, WDR11, LPGAT1, MTRR, PPP1R3G, ZFYVE27, IMPA2, ITSN2, TGIF1, ZSCAN32, SCNM1, FTCD, CCNYL1, NEGR1, CAPN7, ATRN,
CASP3, ZNF549, MARCHF7, ELF3, SMOX, VPS41, ST3GAL2, PRMT2IP, DRAP1, PROSER1, VPS4A, BCAT2, PARP4, TNIP2, NUFIP2, BIVM, NOP2, NUDT16L1, H2BC5, TCAIM, HIKESHI, TMC7, ZNF37A, THEM4, INTS2,
THYN1, ARPC5L, DNLZ, TRMT13, CMAS, TAF4, IQGAP3, IFFO2, RAP2B, DCTD, NDUFC1, KIF16B, ALG2, ACTR3, KIF13B, CWC22, LATS2, SCNN1D, SH2D6, STEAP2, MRPL16, ZNF235, ERCC3, AGFG1, RNF10,
RABEP1, IPO11, SLC4A7, IDI1, RTEL1, BICD2, AFF1, COA7, TMEM41A, PCOLCE2, MICALL2, PANK4, AURKAIP1, ZFAT, RNF38, INTS10, FAM168A, TAFA2, GMFB, ATF3, BIRC5, SERPINB1, PRKCA, PER2, MSX1,
ACE, WDR45B, RCC1L, SLC39A3, UCKL1, SUPT7L, RER1, MTERF4, PGAM5, STRADB, YEATS2, SPATS2L, ZEB1, NRDE2, RPS26, GLTPD2, TRIP11, MFAP3, SERPINA1, NR1H3, ZNF17, WDR53, DECR1, ZAR1L, DNAJC25-GNG10,
TTC28, LRIG1, PCNA, PHLPP1, SEC23A, NDUFAF6, DIDO1, SLC33A2, UBA2, CCNC, SFSWAP, PKM, PLXNA3, PPP1R7, C18orf32, SKIC3, SREK1IP1, POLR1G, SERPINE1, APTX, ZNF737, KMT2A, RSBN1, INTU, FAM185A,
YES1, NDUFB1, DDX55, HARBI1, WDR83, GTF3C6, C2orf15, MAGEF1, EDC4, PROX1, HECTD2, EMC7, SIPA1L3, TWF2, NUDCD1, STK38L, EIF1AD, HDDC2, SNRNP70, PSMD7, ERO1B, ST20, FAM133B, METTL8, CDC25C,
RPL41, POMGNT2, TTC23, ZNF32, USE1, VIPAS39, BRD8, HNRNPC, ARL1, C8orf76, SEL1L, LAP3, EAPP, IL15RA, TMEM250, HUS1, HGSNAT, MYL6B, FAM32A, CPAP, MTAP, COMMD3-BMI1, MTG1, RBM25, SLC40A1,
TTI1, ALDH4A1, ZNF514, POLR1F, RGS5, ZNF26, REXO4, CLN6, ZNF283, ATP11C, C1orf174, ARHGEF7, SRSF10, PWWP2B, TLNRD1, ATP5F1B, PGLS, MAP4K3, CBLN3, APH1A, TOB2, TARBP2, CITED2, MAVS, EXD3,
SCN1B, DUSP4, PSMD10, CCZ1, SNAPC4, KDM5A, WDFY2, PAK1IP1, CLIC4, CERT1, NME1, ATP5MK, ZNF277, TRAF7, GLG1, SNAP47, GNAI3, ZNF565, POLRMT, SLC66A1, PPIB, PIGT, CDCA5, STK35, ETV2,
DNAAF8, TIMP2, DUS2, ZNF202, WDCP, ITPR1, WRAP73, TMEM230, SLC27A5, ANXA4, SNRNP35, MORF4L1, TSPAN14, WDR12, NRDC, IER5, SETD1A, DUSP3, ANAPC4, GUK1, CC2D1A, FCF1, CALM2, TXNL1, ACTR3C,
MASTL, CHEK2, ZCCHC8, PMM2, CRCP, IST1, GTF3C2, NEDD8, NRF1, MANBAL, SDHAF3, CPSF1, ALG14, COA5, FUS, AP5Z1, ARHGDIA, LGALS3BP, ATG10, HIRA, MRM3, PEX13, ZNF706, RPL10A, SCAMP3,
MTMR2, PRXL2A, RBMXL1, GTF3C3, POLR1A, RLIG1, RPL17, RIPK1, TGFB2, SDF4, UBE2N, WDR43, DHRS13, CST3, AKIRIN2, ZNF567, FUBP3, ATF5, TCOF1, EMSY, NDUFS7, LAS1L, FBXO48, FBXW11, RFC5,
C8orf33, DLGAP4, FNTA, DDI2, ZNF566, ETAA1, STK17A, SOS1, FBXL9P, PARD6B, PRDM11, TMEM59, KNTC1, UTP11, MORN4, TANK, MRGBP, ZDHHC21, RING1, TMEM70, RPL37A, SNRPD3, TBC1D22A, ZFP36L2, CCDC18,
STMN1, PURA, CCDC22, TNNC2, FAM114A2, ZNF805, ZNF582, CCP110, MRPS25, NDUFS2, ZNF862, LIMK2, RUFY2, SRSF9, EEF1AKMT4, FGFR3, SHPK, TMEM129, DHX36, HERPUD1, FYCO1, ELOF1, KBTBD6, RAD1, ZC3H12A,
USP15, PEPD, ATXN2L, SPNS1, CTSA, VRTN, NR6A1, LAD1, NSMCE4A, DPAGT1, DDX47, CRK, POP4, CCDC146, RCN2, TMUB1, DCP2, ALG10, ZNF165, SWT1, PKIG, EIF5, ARFGEF3, FZD5, RAD17,
FBXL19, DHX33, UQCC4, PARPBP, SLC25A4, COMMD3, NOLC1, DPP9, PPIA, ZNF707, ZNF410, DHX29, SLC25A1, ARSK, KRT19, SRSF6, CTPS1, MIA2, SUPV3L1, TRUB1, TIAL1, TNFAIP8, GPANK1, B2M, MRPL53,
HDAC8, RPP38, RECQL5, PTDSS1, PABPC4, SNAPC3, XRN1, TSR3, FBXL6, NFYB, CFAP96, PGS1, FH, PSMG3, ENPP3, UBE2V1, SPHK1, PAK4, KIZ, COQ4, FBXW2, RPS28, CEP350, EMC6, METAP1D,
TNRC6C, PPP1R12C, SPC25, ANAPC1, PDGFB, ATF7IP2, CHN2, GEMIN7, ADGRB3, CCDC138, SRM, TMEM179B, OLA1, CCAR2, TMEM170A, HMGCL, BCORL1, MAP3K11, ANXA11, EFL1, URB2, PNISR, NSUN5, PSMD14, SECISBP2,
TAMM41, MSL2, SH2B1, ZNF134, RBM38, PSMB1, NLRX1, RPTOR, DSTYK, TSR1, ABCB6, TRPM7, ZFAND1, UCK1, UBR4, ZNF773, WDR37, NDUFB3, COP1, AHDC1, CEP192, PAXIP1, PLGRKT, RPL7L1, RBFA,
ZNF570, PMS2, MBD6, ADCK5, ACSL3, FBH1, KATNBL1, NCLN, ATXN1L, ERH, TMEM217, JUND, MACROH2A1, STAT5A, PEG3, LCAT, RABGGTB, MTHFD2, BTG2, ESYT1, DCTN5, POLR3F, NDUFB7, UBALD1, TPD52L2,
ABHD5, HIGD2A, PACSIN2, NUP88, H2BC21, SC5D, WSB1, C5orf63, NT5C, AIMP2, HNRNPA2B1, FAM222A, THAP4, ANXA5, ITGB3BP, TSEN15, TMEM109, PKIB, NTAN1, CHMP7, RPS18, ZNF260, CRY2, NPW, ASB3,
IGSF11, AARS2, DPH5, ZSCAN25, UBE2Z, CUL4A, SOX13, SLX4IP, PECR, TSC22D1, FARP2, RAB35, MTMR4, POU4F1, LASP1, EXD2, RSAD1, INF2, NKAPD1, ZFP91-CNTF, TRIM24, USP19, DNAJB11, HSF2BP, LRIF1,
POR, ITCH, PDLIM1, SDCCAG8, ELF1, ZNF117, DOCK8, LRRC8A, MRM2, CENPL, GFM2, MICOS13, RAB8B, MRPS15, CYTH2, RPS3, CHAC2, GBA2, UBE3B, SLC38A2, PLCG2, ANKRD40, DUSP28, MAT2B, KMT5B,
FAM149B1, COA8, TMEM222, TRAF1, NCOA2, NSMAF, PFN4, MSRB2, EHHADH, ANKLE2, RBM33, TECPR1, ACADL, SSR3, SLC16A3, PRKCQ, TOR1AIP2, RPL13, XRN2, TMEM41B, KCTD21, RAB5IF, RASGEF1B, SWI5, MRPS31,
ACYP2, CYP11A1, DEDD, AGL, RPS20, L3HYPDH, ZNF639, RABAC1, GZF1, CCDC97, FST, TM2D1, ZBTB4, FBXO28, KIAA1191, TBCE, NR5A1, EIF3F, TMX1, SERPINA10, LETM1, PCGF6, LRRC28, ISCU, FMNL2,
SRSF3, ZNF581, QTRT2, FANCG, HAAO, CYB5D1, MGRN1, FANK1, SLIRP, CBX5, NKAIN4, IDH2, SPOPL, VPS13D, CENPC, PRKRA, FKBP1B, TIGD1, DRC10, BMP2K, SHOX, NPM1, BARD1, USP6NL, AP3S2,
TMEM123, PCMTD2, TTPAL, PCBP2, PFKFB4, RMND5B, MTOR, CCN2, SPTBN1, ZNF45, WIPI2, MCL1, RPL23A, MAN1A1, TANGO6, MDFIC, KBTBD4, VPS26A, MVB12A, SLC41A3, TRAPPC10, LEMD3, SLC27A4, CHMP4A, ANAPC7,
TAF9, CHD9, ZNF436, FAM53C, USP24, TMEM68, MRPL11, KRT18, TMEM11, MAST3, JKAMP, ZNF605, ANAPC5, POLR1C, RBL1, NABP1, DCAF8, EIF4G2, AXIN2, CCDC90B, OXSR1, RTEL1-TNFRSF6B, STN1, CDKL1, GTF2B,
CENPT, UGCG, IL17RB, BRMS1, DYNLT1, RTL10, TUBA4A, PGBD1, DENND10, ANTXR1, MORN1, IDH3B, DCDC2, NDUFC2-KCTD14, ZNF24, PIH1D2, MRPS10, CTNNA1, EEPD1, RIC1, TXNDC11, THAP6, PLEC, TFIP11, SERTAD2,
CDC34, U2AF1L4, WDR59, KMT5A, MTIF2, PSMD6, CEP128, ACTG1, SLC71A1, ARPC4-TTLL3, PRIM1, GLRX5, GATA4, SMARCAL1, KAT2A, YAF2, SMIM8, DNAJC14, PCLAF, YLPM1, PRKN, ACKR2, PPP4C, CIAPIN1, TUBG2,
ZNF143, EME2, COQ8A, CARF, DZANK1, CALM3, SKA3, SAR1B, SLC24A1, GTF2H3, FBLN1, TFEB, GLO1, ENTREP3, NFS1, TRIM44, VPS54, ZNF573, TICAM2, PINK1, MXD1, ARHGAP19, OVCA2, CENPK, KIF7,
ASPSCR1, PES1, NUCKS1, VIL1, ZNF10, PLAA, CNOT4, USP4, MLLT10, GRPEL1, TOPORS, FERMT1, DENND6B, ITPKA, PLK2, SMUG1, SIX5, RMDN2, ATF1, ZBTB34, SH3BGRL3, EXOSC3, THRAP3, UGDH, SNX13,
ZMAT2, DNAJB9, SPECC1, STMN3, MTBP, PGF, NFXL1, FABP1, NDFIP1, DPM2, INSR, ZNF461, ADAT2, RANBP2, DNAJB12, DDX19A, ZNF627, PABPC1, TMEM69, PDIA5, ARL6IP4, SIRT2, TYW5, CWC25, SLC61A1,
EXOC2, NDUFB10, SART1, NCAPD2, FGFR4, MARK1, BCL11B, E2F6, PIK3C2A, SLC25A51, ZKSCAN5, NXT1, ANO10, GOLGA2, S100A13, MPDU1, PAAT, HELQ, ZDHHC17, SKIC2, RAB20, TMEM63B, TJP1, PPIL3, PTER,
SNRNP27, TMEM94, SH2D7, KLHDC3, ELAVL1, CDIP1, BORCS7-ASMT, RAB3GAP1, KHNYN, SLC44A1, WDPCP, TBCCD1, ALKAL2, RUNX1, SYBU, DCUN1D1, ACTB, ST6GALNAC2, TMEM14B, RASL11A, RNF187, ZBTB6, MCM4, CBX1, CYP20A1,
H1-0, EIF4A2, TTC33, SIPA1L1, ANKRD16, GATC, FN1, CIAO1, TRMT11, DPP8, TKFC, DCAF1, TOP3B, CHST3, NDRG1, TRNP1, VMA12, DKK1, RAD52, KIF3C, PSMD12, HDAC3, CCND3, TRMT10C, IER3,
CDC123, SYNRG, MRPL40, ETV3, RBMS1, ZNF668, TTC3, MPV17L, TRIB1, SENP1, CFL2, PEX12, C15orf61, ZNF180, ZNF623, ATIC, SHROOM1, CLCN2, HP1BP3, DACT1, VPS4B, AHCY, RPL17-C18orf32, CTNS, GDAP1,
NOL8, RPS24, SMARCD1, KYAT3, MTRF1, RETREG3, C1orf159, NDUFAF1, AEBP2, C2CD2L, USP39, SRARP, PPAN, USP3, CAGE1, TMX4, FNDC3B, MMACHC, LYPD5, TARS3, FEM1A, ARFGEF2, PDE12, TSNAXIP1, CTSB,
DBNL, HEMK2, KHK, CHCHD1, SAFB, STX16, OSTC, IER2, AKAP17A, C3, CHCHD2, SCAF8, MYH9, SFXN5, PRDX2, CRNKL1, HBS1L, LANCL2, NR0B2, ID1, SMC6, ANKMY1, ROM1, ERLIN1, LHPP,
SNX14, HNRNPD, CIRBP, MAMSTR, CHRNB1, SAXO2, COL6A1, ZNF248, EDEM2, LMAN2, KDM4D, RNF19B, BCKDK, NELFCD, ZNF513, LSM5, METTL25B, BCL2L11, LRPPRC, NXF1, ZNF709, MPC2, CX3CL1, HMGCS1, DTWD1,
PIGG, UBE3A, WTAP, HEATR5A, RCOR1, EML3, PELI1, RPS6, ATOH8, CACTIN, ZNF568, PAPOLA, PIGP, LRPAP1, SPRING, DRAM1, LARP4, CUL1, ZNF583, STARD3, MAP3K4, ZSCAN20, GPRC5C, TBL2, HSDL2,
MRPS16, TYSND1, C16orf86, CCNJL, HIPK1, CEP57L1, MED18, INO80B-WBP1, SLC35A1, ECPAS, CNST, PEDS1-UBE2V1, DDX6, RSRP1, TBC1D8B, ZFP62, AHSA1, ARF4, MOCS1, FAM222B, PTPN23, ZNF850, TPST1, BOLA1, ITGAV,
PNRC1, PSMG2, ZDHHC16, MED23, RPL8, ENC1, LRRC46, CCT3, GBA1, HSPE1-MOB4, PHF23, RPL32, TARDBP, GPBP1L1, PGBD4, EIF2B4, PIGU, TOE1, AP2M1, PREPL, ETFRF1, ERRFI1, PSMF1, LRSAM1, NDFIP2,
CTDSP1, RPL23, ADPRS, IRX3, JMJD1C, ZNF785, ZNF878, EXOSC7, COPS6, RFX3, ERLEC1, UBXN2B, NCAPD3, AKR7A2, ZNF383, PCMT1, NDUFA2, RFX1, FBXO44, TCEA3, ALKBH8, ZNF789, SDHAF1, TPRN, RPS19,
ASXL1, ZNF331, FBXO30, GALE, IFRD2, AK3, STX11, TMEM105, PEX3, KAT6A, NDUFC2, PCBD2, SPSB1, TUT4, MRPL12, RALGAPA2, BRF2, AUP1, MBTPS2, NQO1, CREB3L4, DENR, TAF3, DUSP16, TBC1D19,
NOL10, LEF1, VTI1B, ATP5MF-PTCD1, ALG1, TOMM22, PNPLA3, NANS, CNBD2, G3BP1, RPL22, APOB, NSA2, FOXP1, ACAD8, METTL26, RRS1, HNF4A, MRPL33, CAPN15, CEP290, DTNA, ATP5F1E, INO80B, CABLES1,
GAPDH, HECW2, RGS10, MTUS1, COXFA4, POLR3C, SACM1L, POLR2E, CMC1, H2AC11, NOL12, ZNF524, RCN1, ZNF8, GNAL, IZUMO4, FLNA, RSRC2, MRPL39, RAG1, ZNF324B, ING3, TRIM28, LRRFIP2, ZGPAT,
RABGGTA, FIRRM, IQCK, TUBA1C, H2AX, GSTCD, ASPH, SYNCRIP, UNC45A, TPCN1, MGA, NKD1, H3C1, DCBLD2, KLHL27, KLHL20, ZNF225, TBC1D31, MAP2K3, PRKCSH, CEP170, PPP1R13L, MAP2K5, WASHC4, UBAC2,
SARS2, RNFT2, SEMA6C, IL4I1, TRIP4, SEC61B, MDH1, ALG3, ZNF417, ZNF416, E4F1, ISOC2, SLC35G2, UBAC1, ZNF219, CLCN7, REV3L, SSR2, INTS12, ACTR10, RNF114, CHMP4B, CDK5RAP1, ZBTB17, PIPOX,
EPC1, PHLDA1, MTCH1, C12orf57, STEAP3, ARL5B, AKAP8, SNX17, SAP30, CDC25B, SSBP1, ARPP19, CNOT2, SMAD5, TGFBI, ALG8, NDC1, SP100, IFIH1, DDHD1, ZNF253, POLG2, PAK2, TTC13, UBE2S,
UBFD1, SUCO, DMWD, SCO1, GPR107, MED27, HYAL1, JTB, JPT1, MMAB, CLPP, DSTN, RHOB, SEC11A, POLK, ZNF146, DDX49, FAM120A, GPATCH8, TUBGCP3, MEN1, MCRIP2, PRCC, DCAF17, OTULIN,
NFKBIL1, OSBPL6, GGA2, TRIR, PFKM, ATP7B, MYO19, FNBP4, INTS14, PNPLA8, ZSCAN12, PDLIM5, TTC4, PSMB6, NT5DC3, SKIDA1, ENO1, INO80D, SMG8, EMC3, DNMT3B, MMS19, HBP1, KDSR, VARS2,
PCM1, UTP23, CCDC191, TF, RAB5C, SAV1, THAP2, CEP68, NFU1, NDST2, CCZ1B, STARD7, NDUFAB1, SOD2, CRTC2, B4GALT3, FBXL5, RAB18, CIC, KLC1, SLC35B4, HES1, NMNAT1, EEF1AKMT4-ECE2, MSRB1,
TMEM208, HNRNPA0, TIMM23B, CPTP, LRRC37B, EPS8L2, FAM174C, METTL3, SUGT1, SETX, TGFBRAP1, ZSCAN31, KIF5B, CYP26A1, RGP1, EOMES, PAM16, PIEZO1, MUTYH, PCMTD1, HYAL2, SEMA7A, SENP6, WDR81, MTHFSD
